Cancer stem cell, Undefined, Synovial Sarcoma
Homo sapiens, CellMarker 2.0

Papers: The CD133+ subpopulation of the SW982 human synovial sarcoma cell line exhibits cancer stem-like characteristics. International journal of oncology 2013 (PMID 23416969) | Designing precision medicine panels for drug refractory cancers targeting cancer stemness traits. Biochimica et biophysica acta. Reviews on cancer 2020 (PMID 33188876)
Tissue: Undefined
Condition: Synovial Sarcoma

Marker genes (7):
- ABCG2 (ATP binding cassette subfamily G member 2 (JR blood group)): review (PMID 33188876)
- ALDH: review (PMID 33188876)
- CD344,: review (PMID 33188876)
- MYC (MYC proto-oncogene, bHLH transcription factor): reported as c-Myc; review (PMID 33188876)
- NANOG (Nanog homeobox): review (PMID 33188876)
- PROM1 (prominin 1): reported as CD133; experiment (PMID 23416969); review (PMID 33188876)
- SOX2 (SRY-box transcription factor 2): review (PMID 33188876)
